Organism: Sus scrofa
Source: Gene Ontology annotations
Aspect: biological process
Evidence codes: IEA electronic annotation

Genes annotated directly (1):
- SLC39A13 (solute carrier family 39 member 13): involved in, IEA

Further genes annotated to more specific terms (63):
- ABHD15 (abhydrolase domain containing 15)
- ADAMTS12 (ADAM metallopeptidase with thrombospondin type 1 motif 12)
- ADAMTS7 (ADAM metallopeptidase with thrombospondin type 1 motif 7)
- ARID5B (AT-rich interaction domain 5B)
- ATF2 (activating transcription factor 2)
- BMP2 (bone morphogenetic protein 2)
- BMPR1B (bone morphogenetic protein receptor type 1B)
- CCN3 (cellular communication network factor 3)
- CD34 (CD34 molecule)
- CD44 (CD44 molecule)
- CER1 (cerberus 1, DAN family BMP antagonist)
- COMP (cartilage oligomeric matrix protein)
- CREB3L2 (cAMP responsive element binding protein 3 like 2)
- DDRGK1 (DDRGK domain containing 1)
- DYRK1B (dual specificity tyrosine phosphorylation regulated kinase 1B)
- EPYC (epiphycan)
- FGF4 (fibroblast growth factor 4)
- FGFR3 (fibroblast growth factor receptor 3)
- FOXD1 (forkhead box D1)
- FTO (FTO alpha-ketoglutarate dependent dioxygenase)
- GATA3 (GATA binding protein 3)
- GDF5 (growth differentiation factor 5)
- GPR82 (G protein-coupled receptor 82)
- GUCA2B (guanylate cyclase activator 2B)
- HES5 (hes family bHLH transcription factor 5)
- HMGA2 (high mobility group AT-hook 2)
- HYAL1 (hyaluronidase 1)
- HYAL2 (hyaluronidase 2)
- IL17F (interleukin 17F)
- LRP5 (LDL receptor related protein 5)
- MEF2C (myocyte enhancer factor 2C)
- NFATC2 (nuclear factor of activated T cells 2)
- NFIA (nuclear factor I A)
- NFIB (nuclear factor I B)
- NOG (noggin)
- NOTCH1 (notch receptor 1)
- NPPC (natriuretic peptide C)
- NPR2 (natriuretic peptide receptor 2)
- OSR1 (odd-skipped related transcription factor 1)
- OTOR (otoraplin)
- PAXIP1 (PAX interacting protein 1)
- PDGFRB (platelet derived growth factor receptor beta)
- PGRMC2 (progesterone receptor membrane component 2)
- PKD1 (polycystin 1, transient receptor potential channel interacting)
- PPARGC1A (PPARG coactivator 1 alpha)
- RARG (retinoic acid receptor gamma)
- RB1 (RB transcriptional corepressor 1)
- RUNX3 (RUNX family transcription factor 3)
- SLC26A2 (solute carrier family 26 member 2)
- SNORC (secondary ossification center associated regulator of chondrocyte maturation)
- SNX19 (sorting nexin 19)
- SOX9 (SRY-box transcription factor 9)
- SPTLC2 (serine palmitoyltransferase long chain base subunit 2)
- SULF1 (sulfatase 1)
- SULF2 (sulfatase 2)
- TGFB1 (transforming growth factor beta 1)
- TRIP11 (thyroid hormone receptor interactor 11)
- WNT10B (Wnt family member 10B)
- WNT2B (Wnt family member 2B)
- WNT5B (Wnt family member 5B)
- WNT7A (Wnt family member 7A)
- ZBTB16 (zinc finger and BTB domain containing 16)
- ZNF516 (zinc finger protein 516)

GO term: connective tissue development
The progression of a connective tissue over time, from its formation to the mature structure.
Identifier: GO:0061448
Parent terms: is a tissue development; is a animal gross anatomical part developmental process
Child terms with annotated genes: growth plate cartilage development (6); tendon development (1); cartilage development (46); adipose tissue development (12); glomerular mesangium development (3); renal capsule development (1)
